Organism: Sus scrofa
Source: Gene Ontology annotations
Aspect: biological process
Evidence codes: IBA biological aspect of ancestor; IEA electronic annotation

Genes annotated directly (4):
- GTF3C2 (general transcription factor IIIC subunit 2): involved in, IBA; IEA
- GTF3C3 (general transcription factor IIIC subunit 3): involved in, IBA; IEA
- GTF3C5 (general transcription factor IIIC subunit 5): involved in, IEA; IBA
- GTF3C1 (general transcription factor IIIC subunit 1): involved in, IEA; IBA

Genes annotated directly: involved in, IEA (16):
POLR3D, POLR2K, POLR1C, POLR2F, A0A8W4F9T1, GTF3C4, POLR3B, POLR3F, POLR3E, POLR1D, SNAPC5, POLR3A, A0A8W4F929, POLR3C, GTF3C6, TPST1

Further genes annotated to more specific terms (1):
- BDP1

GO term: transcription initiation at RNA polymerase III promoter
A transcription initiation process that takes place at a RNA polymerase III gene promoter. Transfer RNAs (tRNA) genes, as well as some other non-coding RNAs, are transcribed by RNA polymerase III.
Identifier: GO:0006384
Synonyms: transcription initiation from Pol III promoter; transcription initiation from RNA polymerase III promoter
Parent terms: is a DNA-templated transcription initiation; part of transcription by RNA polymerase III
Child terms with annotated genes: RNA polymerase III preinitiation complex assembly (1)
